Organism: Mus musculus
Source: MSigDB 2026.2.Mm, GO cellular component

Members (998):
Stag1, Scaf11, Nr0b1, Cib1, Gnl3, Cwc22rt3, Ascc2, Ascc3, Tdpoz4, Frg1, Pten, Cwc22, Mlip, Prpf4b, Eif2d, Ehmt2, Slc28a1, Gm24289, Gsdma2, Bcl6, Inppl1, Elf4, Mknk2, Irf2bpl, Rp9,
Apex1, Srsf2, Fam107a, Isx, Timm50, Gm24718, Orc3, Ice1, Wrn, Dhx8, Mapk14, Rexo4, Tcim, Phc1, Rad50, Son, Top3a, Rsbn1l, Skil, Sf3a2, Gm25388, Maml3, Srrm1, Sry, Mesd,
Gemin8, Srp54c, Nr2c1, Zc3h13, Poli, Dennd1b, Tkt, Eaf2, Klf11, U2af1l4, Rdm1, Pnisr, Sim2, Cdyl, Phax, Esrp1, Parp11, Ogg1, Ect2, Gli2, Pias3, Suds3, Aff2, Chfr, Trip4,
Brd2, Psma1, Tenm2, Mtrex, Lars1, Ikzf4, Fev, Ube2m, Eaf1, Bnc2, Dgkb, Mapk9, Ss18l1, Iqch, Cir1, Tmem237, Rmi2, Parn, Plcb1, Bmal1, Xpa, Msx2, Glis1, Eloa, Zbtb1,
Hspa1a, Sarnp, Bclaf3, Gtf2b, Eya1, Polr2d, Rbm39, Gemin6, Aagab, Clic3, Prkaa2, Nxt1, Gm23119, Zfp821, Thap7, Pip5k1a, Fam76a, Gm24143, Rtel1, Nono, Tdpoz8, Pabir1, Cwc25, Rbfox1, Msl1,
Rnf169, Brca1, Gm23105, Knl1, Ddx39b, Ring1, Sf3b1, Add1, Grk5, Rad51, Mef2c, Zfp451, Sptbn4, Taf5l, Rreb1, H1f0, Garin3, Tert, Gcat, Hsbp1, Cables1, Ncoa2, Smurf2, Ciita, Prpf4,
Gm25492, Dhx36, Psme4, Faap20, Epas1, Kctd13, Yars1, Spopfm3, Hipk3, Zfp830, Nr4a1, Amer1, Nfkbiz, Crebbp, Fancl, Cramp1, Lpar4, Gm25624, Hoxb7, Taok1, Fli1, Grcc10, Cep152, Wbp11, Hoxc10,
Kat6a, Ccar2, Mrpl44, Fbl, Pou2f3, Ankrd2, Klf15, Mrpl36, Prdm5, Arrb1, Prkaa1, Yars2, Rgs14, Polr3g, Flywch1, Prkaca, Spef2, Pir, Sfmbt2, Gpr143, Ino80b, Sprtn, Pcna, Hoxa6, Setx,
Champ1, Gemin4, Glis2, Nr1h4, Tdpoz1, Rchy1, Parp3, Trim16, Arl6ip4, Fmr1, Agl, Dtx1, Fas, Terf1, Phf5a, Smc5, Tcf15, Bclaf1, Lmna, Hspb7, Ddx17, Npat, Cactin, Gm26183, Isy1,
Tdpoz5, Acin1, Uspl1, Fastk, Lyrm4, Gm23751, Eif4a1, Cdc34b, Sgo2a, Fam118b, Gemin7, Atf4, Cpsf6, Fibp, Ube2o, Casp8ap2, Nufip2, Alyreffm3, Bmi1, Vrk1, Exosc7, Litaf, Srsf6, Akap17b, Scrt1,
Cdc5lrt8, Nfe2, Nr4a2, Mtdh, Rexo1, Cstf2, Thoc3, Arhgap18, Trp53, Dzip1, Tmem179b, Senp2, Elf2, Tfip11, Foxf2, Snurf, Atf3, Slu7, Ppwd1, Brd1, Ddx39a, Smg7, Msantd2, Ogfod2, Zfp106,
Nr1d1, Tgfbr2, Api5, Hipk1, Rbm10, Amer3, Scarna17, Sh3bp5, Mbd1, Cop1, Mre11a, Sdcbp2, Tpp2, Gtf2h2, Rapgef5, Tle2, Setd1b, Spag5, Ndufb1, Prpf6, Ifi204, Gm22442, E4f1, Atp8b1, Rbm4,
Pias1, Med7, Prpf18, Traf3ip1, Pkn2, Pomp, Ccdc85c, Dync2li1, Hspa1b, Lage3, Smndc1, Smad6, Sgo1, Nudt21, Nrip1, Sde2, Celf3, Hivep1, Srrt, Magoh, Ccndbp1, Atmin, Gm23386, Cnot7, Ncor2,
Zc3h14, Nudt9, Retreg1, Sap18, Esx1, Stk19, Sap130, Snapc5, Cbx6, Srsf5, Ddx20, Pin1rt1, Epc1, Snrnp40, Poldip3, Trp53bp1, Pak2, Terf2ip, Bard1, Thoc1, Pin1, Nbr1, Rpa1, Rnf113a2, Epb41,
Rgs10, Myc, Srsf1, Rnf111, Tia1, Fbxl3, Adprs, Afdn, Yy1, Eapp, Rp2, Etaa1, Ewsr1, Hif3a, Ube2i, Ylpm1, Snapc2, Ythdc1, Adamts4, Sumo2, Ddx46, Stat4, Nelfe, Mbd4, Scn1a,
Abhd17a, Mettl3, Atr, Luc7l3, Bcl11a, Wwtr1, Naa15, Eif4a3l2, Tonsl, Ciart, Gadd45a, Gm23505, Mcrs1, Adar, Mapk7, Hoxa4, Tcf12, Gm25443, Pcnp, Phpt1, Cbx4, Sumo1, Ctcfl, Zfp473, Magea4,
Rere, Ints13, Ar, Cep89, Smc6, Ncapg2, Dgcr8, Mdc1, Smu1, Cops4, Aipl1, Ak6, Pias4, Terf2, Hbp1, Gm22387, Kif2a, Mir1843a, Ush1g, Rtn1, Msra, Dclre1b, Fbll1, Dkc1, Ighmbp2,
Tarbp2, Fto, Kdm5a, Ctr9, Cbx5, Rbm27, Med19, Srp54a, Rmi1, Trim25, Lsg1, Gli3, Polk, Magea10, Tardbp, Nsmce2, Cenpc1, Itgb1bp1, Cdkn2b, Gsdma, Senp3, Nuggc, Xrra1, Obscn, Ranbp9,
H2ax, Chek2, Stk10, Gata4, Snapc3, Yme1l1, Rad9a, Mtor, Dapk3, Kif22, Hoxa10, Mindy1, Sf1, Blm, Mcidas, Pqbp1, Tdpoz2, Srcap, Myo1c, Csnk2b, Bpnt2, Maml1, Cgas, Sumo3, Nbn,
Cxxc1, Ints12, Usp28, Isg20, Snrpc, Babam1, Zfhx3, Nek6, Klhdc2, Rnf112, Zbtb4, Apbb1, S100pbp, Hp1bp3, Tdp2, Eftud2, Pacsin2, Rpain, Ddx5, Cdk12, Hdlbp, Srrm2, Nop58, Ilrun, Smn1,
Snrpb2, Gsc, Gatad2a, Smc4, Spop, Ptprh, Hnrnpu, Atf7ip, Rnps1, Fam193b, Prx, Alyref, Prcc, Myct1, Scarna3b, Sugp2, Hnrnpa2b1, Ik, Ppara, Cenpt, Oip5, Serpinb13, Lsm10, Zc3h18, Thoc2,
Rad54l2, Mau2, L3mbtl1, Toe1, Pdgfra, Helb, Zbtb20, Gm22728, Magea9, Fam76b, Sp3, Rnf113a1, Nup43, Max, Mir3069, Aff3, Sympk, Gatad2b, Hspb3, Telo2, Banp, Tenm1, Hif1a, Stk4, Npm1,
Cdc25c, Sfpq, Gm26347, Nop10, Zfp174, Trp53inp2, Prpf40a, Xpo1, Ppp4r3a, Ehmt1, Ndc80, Prdm8, Snrpa1, Plekhh2, Nampt, Chtop, Fbxl4, Patl1, Rorc, Rbm15b, Plagl1, Acaa2, Tspan15, Parp1, Usp15,
Il15, Dvl2, Kmt2e, Cdk2, Crnkl1, Atoh8, Bhlhe40, Rbm8a2, Scaper, Nolc1, Hipk2, Myocd, Ercc6, Lrrc28, Sh3glb1, Nmnat1, Nphp4, Srpk2, Rad18, Rnf32, Ppp1cc, Mocs2, Ap5z1, Zmym2, Klhl20,
Nr2f6, Cd274, Gemin2, Sf3a3, Prpf8, E2f7, Pias2, Adgrd1, Ivl, Eng, Fancd2, Dbf4, Prpf19, Mdm2, Alx1, Fyttd1, Chd3, Dhx9, Zfp446, Abitram, Ahctf1, Sh3bgrl3, Eif4enif1, Stap1, Bcas2,
Alyref2, Usp36, Atxn2l, Tap2, Sgk1, Ints7, Noc3l, Zcchc12, Atpaf2, Baz2a, Zc3h8, Dusp11, Uqcc2, Ubn1, Eif3e, Abraxas1, Mrtfb, Becn1, Srsf7, Thoc6, Gm25913, Eif4e, Luc7l2, Stk16, Pskh1,
Topors, Incenp, Srp19, Habp4, Cdkn1a, Rsrc1, Arih1, Snw1, Ifi211, Ncbp3, Dcaf7, Gemin5, Ptk2, Lrch4, Cbll1, Tut1, Tcf7, Sqstm1, Bnip3l, Rnf6, Scnm1, Rpgrip1l, Cry2, Smchd1, Tcp11l2,
Hdac4, Gar1, Ckap4, Zfp638, Surf2, Cby1, Wrap53, Tnks, Ppie, Hikeshi, Snrpd3, Setbp1, Snrpn, Morc3, N4bp1, Crtc1, Aox1, Gm23442, Spopfm2, Dyrk1a, Apbb3, Satb1, Mns1, Ercc4, Atp6v0a1,
Srsf4, Usp7, Zfp217, Hmbox1, Tcf20, Cd2bp2, Drg1, Rpn2, Dsn1, Angel2, Trp53inp1, Gm22944, Ptk6, Mir1843b, Ppig, Eif4a3l1, Sap30bp, Parg, Arglu1, Nhp2, Csprs, Dgkq, Hsf4, Sart3, Wbp4,
Plxdc2, Exo5, Prpf3, Casc3, Cygb, Vps72, Cbx1, Magea6, Fancg, Arnt, Palb2, Srsf11, Hexim2, Ppp4r3b, Aire, Hsf1, Dyrk3, Thrap3, Inava, Daxx, Chrna3, Chd5, Kif18b, Radx, Trip12,
Rab11fip5, Rfxap, Snrnp70, Gpatch2, Ppih, Limk1, Gon4l, Treml1, Sel1l2, Sf3a1, Cdkn2a, Rpl4, Nfatc4, Hr, Corin, U2af2, Srek1, Pcgf2, Marcks, Pdx1, Foxo4, Csf1, Sirt1, Hinfp, Ski,
Gm26489, Suz12, Tbc1d30, Ncam2, Sbf1, Ralbp1, Ubash3a, Sart1, Basp1, Cdk9, Pabpn1, Magea2, Ptprj, Alkbh5, Stk35, Phf7, Gsdma3, Sirt7, Morf4l1, Tdg, Slc34a1, Clk2, Syf2, Tollip, Zc3h11a,
Cdt1, Pcbp1, Rbm14, Rnf168, Plrg1, Nme8, Ppme1, Ccnl1, Tbxa2r, Hnrnpm, Setd1a, Gtf3c6, Prdm16, S100a11, Rfwd3, Cdk13, Inca1, Zwint, Hmg20b, Hspb6, Noct, Ruvbl1, Atrx, Nup98, Gm25967,
Dgkz, Ppargc1a, Alyreffm1, Wtap, Gm22767, Hoxd3, Hira, Srpk1, Ash1l, Abl1, Rbm8a, Sp100, Calcoco2, U2af1, Csnk1a1, Aff4, Ubox5, F8a, Scarna8, Mamld1, Cdk11b, Trim8, Cdc5l, Ppp1r16b, Pspc1,
Ngrn, Apol6, Cenpi, Unc45a, Thap1, Prdm15, Sugt1, Nelfa, Hhex, Rbm4b, Nfatc1, Bmp2k, Lhpp, Rnf34, Prpf40b, Exo1, Kazn, Nsrp1, Dhx15, Wac, Scarna3a, Ppp2r3c, Hdac5, Ikbke, Tesk2,
Pbx1, Rbbp6, Srsf10, Ascc1, Sf3b2, Trim27, Jade1, Nr3c1, Rbm25, Ddx42, Dach1, Wt1, Trim69, Akap8l, Nelfcd, Slf2, Scarna13, Pou4f2, Fgf2, Nxf1, Ep400, Epor, Sltm, Pla2g6, Tcf7l2,
Papolg, Safb2, Eif4a3, Plag1, Thrb, Foxc2, Akap17a, Park7, Spn, Gm23557, Prkn, Pasd1, Prpf31, Carmil1, Rpa2, Magea5, Pml, Tinf2, Maml2, Ino80, Gtf2h4, Bola3, Cdc40, Med14, Dnajc11,
Zbtb16, Psmb7, Simc1, Tgs1, Zcchc8, Ccnl2, Dync2i2, Dnmbp, Dazap2, Gm25058, Cwc15, Wdfy3, Ice2, Mecom, Rnf4, Pnma8a, Thoc7, Topbp1, Uimc1, Ppp1r10, Srsf9, Meox2, Cbx2, Gfi1, Nrde2,
Erbin, Zfp239, Cacnb4, Csnk2a1, Rufy1, Nsl1, Srsf3, Ppp1r8, Rnf2, Coil, Lpxn, H1f4, Gm22433, Pole2, Acd, Crebrf, Gm24644, Zbtb18, Ell, Cdc34, Hace1, Il16, Ell3, Ddx1, Creb3,
Ptpn23, Gcnt1, Otp, Cenpb, Zpr1, Tdpoz3, Pnn, Itpkc, Cenpo, Rbm15, Rbm11, Cbx3, Msantd1, Pkp1, Cdc5lrt9, Myh9, Nr1i2, Zic2, Zkscan17, Lsm11, Virma, Ndufs3, Rb1

Gene set: GOCC_NUCLEAR_BODY
nuclear body
Exact source: GO:0016604
